Lymphatic endothelial cell, Endometrium
Homo sapiens, CellMarker 2.0

Cell Ontology: CL:0002138
Papers: Deciphering the endometrial niche of human thin endometrium at single-cell resolution. Proceedings of the National Academy of Sciences of the United States of America 2022 (PMID 35169075)
Tissue: Endometrium
Condition: normal

Marker genes (2):
- FLT4 (fms related receptor tyrosine kinase 4): experiment (PMID 35169075)
- PROX1 (prospero homeobox 1): experiment (PMID 35169075)
